GAD Gene-Disease Associations
Organism: Homo sapiens
Source: Harmonizome
Gene-disease associations curated from genetic association studies

## breast neoplasms; breast neoplasms, male; mammary neoplasms; ovarian neoplasm; ovarian neoplasms
disease cluster belonging to disease group cancer (Genetic Association Database)
Genes: BRCA1, BRCA2

## colonic diseases; cystic fibrosis;
disease cluster belonging to disease group unknown (Genetic Association Database)
Genes: CFTR

## hypertension; insulin; blood pressure, arterial
disease cluster belonging to disease group cardiovascular (Genetic Association Database)
Genes: ADRA2B

## carcinoma, squamous cell; head and neck neoplasms; papillomavirus infections
disease cluster belonging to disease group cancer (Genetic Association Database)
Genes: TP53

## platelet aggregation; nitric oxide activity
disease cluster belonging to disease group hematological (Genetic Association Database)
Genes: NOS3

## age-related maculopathy
disease cluster belonging to disease group vision (Genetic Association Database)
Genes: ARMS2, C3, CFH

## granulosa cell tumor; neoplasms; ovarian neoplasm; ovarian neoplasms; thecoma
disease cluster belonging to disease group cancer (Genetic Association Database)
Genes: FOXL1, FOXL2

## brain diseases; mental retardation, x-linked
disease cluster belonging to disease group neurological (Genetic Association Database)
Genes: MECP2

## cerebral infarction.
Genes: TNF

## alzheimer disease; alzheimer's disease; memory disorders
disease cluster belonging to disease group neurological (Genetic Association Database)
Genes: APOE

## ldl-cholesterol
Cholesterol which is contained in or bound to low density lipoproteins (LDL), including CHOLESTEROL ESTERS and free cholesterol. (Experimental Factor Ontology, EFO_0004195)
Genes: PPARG

## eclampsia; hypertension, pregnancy-induced; pre-eclampsia
disease cluster belonging to disease group reproduction (Genetic Association Database)
Genes: AGT

## cardiovascular diseases; polycystic ovary syndrome
disease cluster belonging to disease group cardiovascular (Genetic Association Database)
Genes: APOE, IL6

## cutaneous melanoma which is largely independent of skin type and hair color
disease cluster belonging to disease group cancer (Genetic Association Database)
Genes: MC1R

## mite-sensitive asthma
disease cluster belonging to disease group immune (Genetic Association Database)
Genes: HLA-DRB1

## astrocytic tumors
disease cluster belonging to disease group other (Genetic Association Database)
Genes: KAT2B

## susceptibility to multiple sclerosis
disease cluster belonging to disease group immune (Genetic Association Database)
Genes: FASLG, PTPN13

## blue vs brown eyes
disease cluster belonging to disease group other (Genetic Association Database)
Genes: OCA2

## systemic lupus erythematosus (sle)
disease cluster belonging to disease group immune (Genetic Association Database)
Genes: ACE

## complex regional pain syndromes; dystonia;
disease cluster belonging to disease group unknown (Genetic Association Database)
Genes: HLA-A, HLA-B, HLA-DQB1, HLA-DRB1

## fat-free mass and sarcopenia
disease cluster belonging to disease group aging (Genetic Association Database)
Genes: VDR

## alzheimer's disease; parkinson's disease; progressive supranuclear palsy; dementia, frontotemporal; multiple system atropy
disease cluster belonging to disease group neurological (Genetic Association Database)
Genes: LRRK2

## polycystic kidney diseases
Genes: ACE, AGT, AGTR1, PKHD1

## glycogen storage disease type ii
A glycogen storage disease that has_material_basis_in deficiency of the lysosomal acid alpha-glucosidase enzyme resulting in damage to muscle and nerve cells due to an accumulation of glycogen in the lysosome. (Human Disease Ontology, DOID_2752)
Genes: ACE, GAA

## epidermolysis bullosa simplex
Genes: KRT5

## schizophrenia; alcoholism; attention deficit disorder; depression; neuroticism; affective disorder; suicidal behavior
disease cluster belonging to disease group psych (Genetic Association Database)
Genes: SLC6A4

## lupus erythematosus; autoimmune thyroid disease
disease cluster belonging to disease group immune (Genetic Association Database)
Genes: PTPN22

## cerebellar neoplasms; medulloblastoma
disease cluster belonging to disease group cancer (Genetic Association Database)
Genes: GSTM1, GSTT1, TP53

## activated protein c resistance; arterial occlusive diseases; graft occlusion, vascular
disease cluster belonging to disease group cardiovascular (Genetic Association Database)
Genes: F5

## down syndrome; trisomy
disease cluster belonging to disease group developmental (Genetic Association Database)
Genes: APOE, MTHFR

